RNAi Phenotypes WormBase 2018
Organism: Caenorhabditis elegans
Source: WormEnrichr
Each entry lists genes associated with a phenotype.

## gonad displaced WBPhenotype:0000667
Genes: cki-1, snr-2, pyp-1, lin-12, srpa-72

## UV induced apoptosis decreased WBPhenotype:0001756
Genes: xpd-1, xpc-1, xpb-1, Y76B12C.6, rad-54.L

## organism temperature response variant WBPhenotype:0000146
Genes: dcr-1, fat-7, fat-6, sknr-1, jmjd-3.1, skn-1

## unfolded protein accumulation WBPhenotype:0001486
Genes: ero-1, apy-1, sel-1, cup-2, dnj-7

## protein ubiquitination variant WBPhenotype:0001865
Genes: aip-1, fah-1, ubql-1, sknr-1, ubxn-4, skn-1

## drug hypersensitive WBPhenotype:0000010
Genes: sdhb-1, clec-178, mev-1, sdhd-1, skn-1

## dauer induction variant WBPhenotype:0001539
Genes: ist-1, daf-16, cep-1, aap-1, ftt-2

## mid larval arrest WBPhenotype:0001019
Genes: hsf-1, hsp-3, let-502, hsp-1, ftt-2

## increased levels of reactive oxygen species WBPhenotype:0002238
Genes: hif-1, phb-2, phb-1, mev-1, atp-3

## organism homeostasis metabolism variant WBPhenotype:0000577
Genes: F56A4.3, mig-22, alh-1, alh-10, gst-10

## neuron positioning variant WBPhenotype:0001310
Genes: ani-1, let-502, hmr-1, nmy-2, Y52B11A.11

## DNA repair variant WBPhenotype:0001938
Genes: mrg-1, polh-1, scc-2, polk-1, rpa-2

## L3 arrest WBPhenotype:0000083
Genes: F52C6.12, ddb-1, nhr-23, let-70, daf-15, let-363

## protein protein interaction variant WBPhenotype:0001370
Genes: daf-2, air-2, ftt-2, spg-7, clpp-1

## golgi apparatus morphology variant WBPhenotype:0002096
Genes: F49C12.12, ifo-1, hpo-34, F25H2.4, tfg-1, lpin-1, Y71A12B.10

## endoplasmic reticulum localization variant WBPhenotype:0002101
Genes: F49C12.12, ifo-1, hpo-34, F25H2.4, lpin-1

## late endosome morphology variant WBPhenotype:0002091
Genes: F49C12.12, ifo-1, hpo-34, F25H2.4, lpin-1

## scrawny WBPhenotype:0000314
Genes: hsf-1, sos-1, lin-35, ima-3, hut-1

